protein localization to mitochondrion
Danio rerio, Gene Ontology annotations

A process in which a protein is transported to, or maintained in, a location within the mitochondrion.

Identifier: GO:0070585
Synonyms: protein localisation in mitochondrion; protein localization in mitochondrion
Parent terms: is a protein localization to organelle
Child terms with annotated genes: protein import into mitochondrial matrix (11); protein insertion into mitochondrial membrane (5)
Aspect: biological process
Evidence codes: IBA biological aspect of ancestor; IEA electronic annotation; ISS sequence or structural similarity

Genes annotated directly (5):
- immp2l (inner mitochondrial membrane peptidase subunit 2): involved in, IEA; IBA
- mavs (mitochondrial antiviral signaling protein): involved in, IEA
- mffa (mitochondrial fission factor a): involved in, ISS; IBA
- mffb (mitochondrial fission factor b): involved in, ISS; IBA
- tomm34 (translocase of outer mitochondrial membrane 34): involved in, IBA

Further genes annotated to more specific terms (16):
bcs1l, cox18, dnajc15, dnajc19, grpel2, mtx3, oxa1l, pam16, romo1, si:dkey-82o10.4, timm17b, timm21, timm23a, timm50, tomm20b, tomm40
